Bladder_Aaboe05_20genes_HighvLowGrade
Homo sapiens, GeneSigDB

Table 2. Informative genes that distinguish high grade Ta tumours from PUNLMP/low grade Ta tumours a Protein localisation measured by IHC shown in bold. b Fold change (median high grade/median PUNLMP/low grade). c Adjusted for multiplicity P>0.05.

Tissue: Bladder
Study organism: Human
Platform: affy_U133A
Source paper: PMID 16265353, Table21

Genes (18):
- AKR1A1 (aldo-keto reductase family 1 member A1)
- CDK4 (cyclin dependent kinase 4)
- DBI (diazepam binding inhibitor, acyl-CoA binding protein)
- H2AZ1 (H2A.Z variant histone 1)
- ILF2 (interleukin enhancer binding factor 2)
- JUND (JunD proto-oncogene, AP-1 transcription factor subunit)
- POMP (proteasome maturation protein)
- PRDX1 (peroxiredoxin 1)
- PRPF40A (pre-mRNA processing factor 40A)
- PSMA6 (proteasome 20S subunit alpha 6)
- PSMB7 (proteasome 20S subunit beta 7)
- RHOQ (ras homolog family member Q)
- RIPOR1 (RHO family interacting cell polarization regulator 1)
- TAGLN2 (transgelin 2)
- TMEM97 (transmembrane protein 97)
- VDAC3 (voltage dependent anion channel 3)
- YWHAZ (tyrosine 3-monooxygenase/tryptophan 5-monooxygenase activation protein zeta)
- ZC3H15 (zinc finger CCCH-type containing 15)
